Organism: Homo sapiens
Source: TransmiR v3, ChIP-seq

Level 1: binding at a predicted promoter (3):
hsa-mir-12136 hsa-mir-4477a hsa-mir-8089

Level 2: binding at a promoter supported by high-throughput data (5):
- hsa-mir-1322
- hsa-mir-548aw
- hsa-mir-5697
- hsa-mir-6766
- hsa-mir-6866

Transcription factor: KLF14 (KLF transcription factor 14)
